Organism: Homo sapiens
Source: miEAA, miRWalk GO mature

microRNAs (250):
hsa-let-7a-5p, hsa-let-7b, hsa-let-7b-5p, hsa-let-7c, hsa-let-7c-3p, hsa-let-7c-5p, hsa-let-7d-5p, hsa-let-7e-5p, hsa-let-7f-5p, hsa-miR-1-3p, hsa-miR-100-5p, hsa-miR-101-3p, hsa-miR-103a-3p, hsa-miR-106a-5p, hsa-miR-106b-3p, hsa-miR-106b-5p, hsa-miR-107, hsa-miR-10a-5p, hsa-miR-10b-5p, hsa-miR-1180-3p, hsa-miR-122-5p, hsa-miR-1225-3p, hsa-miR-1225-5p, hsa-miR-1226-3p, hsa-miR-1227-3p,
hsa-miR-1228-3p, hsa-miR-1229-3p, hsa-miR-124-3p, hsa-miR-125a-5p, hsa-miR-125b-5p, hsa-miR-126-3p, hsa-miR-1260b, hsa-miR-1262, hsa-miR-128-3p, hsa-miR-1301-3p, hsa-miR-1303, hsa-miR-1307-3p, hsa-miR-130a-3p, hsa-miR-130b-3p, hsa-miR-130b-5p, hsa-miR-132-3p, hsa-miR-133a-3p, hsa-miR-133b, hsa-miR-134-5p, hsa-miR-136-5p, hsa-miR-138-5p, hsa-miR-139-5p, hsa-miR-140-5p, hsa-miR-141-3p, hsa-miR-142-3p,
hsa-miR-143-3p, hsa-miR-144-3p, hsa-miR-145-5p, hsa-miR-146a-5p, hsa-miR-147a, hsa-miR-148a-3p, hsa-miR-148b-3p, hsa-miR-148b-5p, hsa-miR-149-5p, hsa-miR-150-5p, hsa-miR-151a-3p, hsa-miR-151a-5p, hsa-miR-152-3p, hsa-miR-153-3p, hsa-miR-155-5p, hsa-miR-15a-5p, hsa-miR-15b-5p, hsa-miR-16-1-3p, hsa-miR-16-5p, hsa-miR-17-5p, hsa-miR-181a-5p, hsa-miR-181b-5p, hsa-miR-181c-3p, hsa-miR-181c-5p, hsa-miR-181d-5p,
hsa-miR-182-5p, hsa-miR-183-5p, hsa-miR-185-5p, hsa-mir-186, hsa-miR-186-5p, hsa-miR-188-5p, hsa-miR-18a-3p, hsa-miR-18a-5p, hsa-miR-18b-5p, hsa-miR-190a-5p, hsa-miR-191-5p, hsa-miR-1914-5p, hsa-miR-192-5p, hsa-miR-193a-3p, hsa-miR-193b-3p, hsa-miR-194-5p, hsa-miR-195-5p, hsa-miR-196a-5p, hsa-miR-196b-5p, hsa-miR-197-3p, hsa-miR-199a-3p, hsa-miR-19a-3p, hsa-miR-19b-1-5p, hsa-miR-19b-3p, hsa-miR-200a-3p,
hsa-miR-200b-3p, hsa-miR-200c-3p, hsa-miR-203a-3p, hsa-miR-204-5p, hsa-miR-205-5p, hsa-miR-206, hsa-miR-20a-5p, hsa-miR-20b-5p, hsa-miR-21-5p, hsa-miR-211-5p, hsa-miR-214-3p, hsa-miR-215-5p, hsa-miR-218-5p, hsa-miR-219a-5p, hsa-miR-22-3p, hsa-miR-221-3p, hsa-miR-222-3p, hsa-miR-223-3p, hsa-miR-224-5p, hsa-miR-23a-3p, hsa-miR-23b-3p, hsa-miR-24-2-5p, hsa-miR-24-3p, hsa-miR-25-3p, hsa-miR-26a-5p,
hsa-miR-26b-3p, hsa-miR-26b-5p, hsa-miR-27a-3p, hsa-miR-27b-3p, hsa-miR-296-3p, hsa-miR-296-5p, hsa-miR-29a-3p, hsa-miR-29b-3p, hsa-miR-29c-3p, hsa-miR-301a-3p, hsa-miR-301b-3p, hsa-miR-302a-3p, hsa-miR-302c-3p, hsa-miR-302d-3p, hsa-miR-30a-3p, hsa-miR-30a-5p, hsa-miR-30b-5p, hsa-miR-30c-2-3p, hsa-miR-30c-5p, hsa-miR-30d-5p, hsa-miR-31-5p, hsa-miR-32-5p, hsa-miR-320a-3p, hsa-miR-320b, hsa-miR-320c,
hsa-miR-324-3p, hsa-miR-324-5p, hsa-miR-326, hsa-miR-328-3p, hsa-miR-330-3p, hsa-miR-331-3p, hsa-miR-335-5p, hsa-miR-338-3p, hsa-miR-339-5p, hsa-miR-33a-5p, hsa-miR-340-3p, hsa-miR-340-5p, hsa-miR-342-3p, hsa-miR-345-5p, hsa-miR-346, hsa-miR-34a-5p, hsa-miR-34b-3p, hsa-miR-34b-5p, hsa-miR-34c-5p, hsa-miR-361-5p, hsa-miR-365a-3p, hsa-miR-3679-3p, hsa-miR-3691-5p, hsa-miR-372-3p, hsa-miR-373-3p,
hsa-miR-374b-5p, hsa-miR-375-3p, hsa-miR-376a-3p, hsa-miR-376a-5p, hsa-miR-376c-3p, hsa-miR-378a-3p, hsa-miR-378a-5p, hsa-miR-383-5p, hsa-miR-3928-3p, hsa-miR-421, hsa-miR-423-3p, hsa-miR-423-5p, hsa-miR-424-5p, hsa-miR-425-5p, hsa-miR-429, hsa-miR-449a, hsa-miR-451a, hsa-miR-454-3p, hsa-miR-455-3p, hsa-miR-484, hsa-miR-497-5p, hsa-miR-500a-3p, hsa-miR-502-3p, hsa-miR-503-5p, hsa-miR-504-5p,
hsa-miR-505-3p, hsa-miR-505-5p, hsa-miR-512-5p, hsa-miR-518a-5p, hsa-miR-518b, hsa-miR-520b-3p, hsa-miR-520g-3p, hsa-miR-520h, hsa-miR-524-5p, hsa-miR-532-3p, hsa-miR-542-5p, hsa-miR-548b-3p, hsa-miR-562, hsa-miR-577, hsa-miR-582-5p, hsa-miR-589-3p, hsa-miR-590-3p, hsa-miR-596, hsa-miR-615-3p, hsa-miR-628-3p, hsa-miR-630, hsa-miR-652-3p, hsa-miR-661, hsa-miR-671-5p, hsa-miR-7-5p,
hsa-miR-708-5p, hsa-miR-744-5p, hsa-miR-760, hsa-miR-766-3p, hsa-miR-769-3p, hsa-miR-769-5p, hsa-miR-874-3p, hsa-miR-876-3p, hsa-miR-877-3p, hsa-miR-877-5p, hsa-miR-892b, hsa-miR-9-5p, hsa-miR-92a-1-5p, hsa-miR-92a-3p, hsa-miR-92b-3p, hsa-miR-93-3p, hsa-miR-93-5p, hsa-miR-935, hsa-miR-940, hsa-miR-941, hsa-miR-96-5p, hsa-miR-98-5p, hsa-miR-99a-5p, hsa-miR-99b-3p, hsa-miR-99b-5p

microRNA set: GO0016020 membrane
